Organism: Mus musculus
Source: miEAA, NPInter mature

microRNAs (3):
- mmu-miR-6339
- mmu-miR-1961
- mmu-miR-338-3p

microRNA set: NONMMUG017220
